Transcription factor: snu-23 (Putative zinc finger matrin-type protein snu-23)
Species: Caenorhabditis elegans
Database: TFLink, small- and large-scale evidence

Targets (2657):
nhr-112, nspe-8, lgc-34, rpl-14, unc-37, bir-2, fars-3, moa-2, abcf-3, lgg-1, hop-1, acaa-2, polk-1, farl-11, eif-3.H, mnat-1, nhr-134, let-99, sas-7, ari-1.2, nlp-34, micu-1, sar-1, smg-8, ept-1,
gst-31, mcrs-1, hrpu-2, enu-3.2, nrf-5, mcd-1, nhr-58, rhy-1, pbs-2, dnj-12, coa-5, atad-3, fum-1, vha-15, elo-6, ril-1, fan-1, nhr-85, tmed-4, ztf-9, wwp-1, dhhc-9, snr-5, tba-2, hcp-6,
fust-1, cyc-1, qars-1, mtm-3, gap-3, asb-2, fbxc-19, nhr-40, prp-8, exos-8, imb-1, unc-27, ceh-74, trap-2, fbxa-66, cJTB-like, tbb-1, coa-4, sec-12, miz-1, rad-23, rer-1, cdk-7, lin-35, rsp-3,
cdc-48.1, tag-124, hrpu-1, alh-12, timm-23, tre-1, syf-2, metl-1, slc-36.3, klp-11, ent-1, dus-2, abcf-1, nhr-12, thoc-7, snu-66, tufm-2, idha-1, spg-7, mma-1, ceh-39, lsy-13, mel-28, ajm-1, psf-2,
bir-1, vha-1, rfc-2, gasr-8, lin-53, afmd-1, cyp-43A1, rcor-1, cyp-13A5, nuo-1, cox-4, evl-18, coh-1, tep-1, ego-1, ymel-1, atg-9, elb-1, algn-11, nog-1, dnj-9, mics-1, spr-4, spe-17, rbm-12,
rpl-19, dnj-10, npp-15, car-1, cul-3, copd-1, ceh-93, npp-22, cki-2, rgs-7, nhr-256, kin-16, vha-9, pfd-4, rpl-39, pmp-2, ptr-13, mrps-12, ran-1, pigx-1, ccz-1, mus-101, ctr-9, rps-12, acl-1,
tat-1, mdt-18, mab-21, fkb-1, prx-13, atgp-1, dpl-1, srr-8, dgk-2, rog-1, skr-1, lin-28, ttc-4, rpl-8, rpn-3, mcm-3, mig-22, rheb-1, npp-10, fbxc-44, sax-7, imp-2, strl-1, madf-11, rsp-7,
abu-13, taf-8, dnj-20, acs-13, grp-1, gmps-1, epc-1, npp-7, fzy-1, rund-1, cts-1, phm-2, cest-5.1, sec-23, mpdu-1, hmg-12, pals-31, rpl-36A, cfim-2, rpl-9, egli-1, rps-25, let-49, stt-3, nhr-252,
pmp-5, rbm-42, mrp-2, sre-23, tost-1, nrde-4, sec-24.1, col-38, pir-1, cpn-3, pgk-1, scc-2, cars-1, pigm-1, pdr-1, fkh-9, cyp-33C3, dot-1.1, mppa-1, iff-1, rsy-1, cogc-6, rps-5, clec-87, sax-1,
lpd-6, daf-15, ztf-23, sri-5, cox-6B, mcm-5, pigb-1, spe-39, ugt-13, chpf-2, tres-1, pkc-1, eif-2D, asg-1, stn-2, vig-1, ddx-15, gei-15, scpl-3, ced-5, tin-9.2, ifbp-1, tag-267, ttll-4, ceh-38,
pck-1, vps-28, mcu-1, nhr-182, mdh-2, phb-1, hsb-1, pcn-1, scd-1, unc-54, uaf-2, wdr-5.2, etr-1, ugt-28, akap-1, srbc-5, nduf-9, snpc-1.1, wdfy-3, tag-243, rpb-12, arrd-22, ceclc-5, spp-10, acy-1,
rpia-1, fbxa-67, sel-9, nspf-1, pqn-72, zak-1, mev-1, hsp-16.2, cpi-2, paa-1, cpf-2, spt-16, abl-1, rpn-6.1, ipla-7, copb-2, rpn-1, fnta-1, ptp-4A2, chaf-2, ncbp-1, dur135, rsr-1, mdt-19, col-107,
dif-1, cest-24, klp-20, mdt-1.2, fli-1, nhr-17, paqr-1, pdi-6, tcer-1, hsp-12.6, tag-294, snpc-3.4, bag-1, lsy-22, larp-1, mrpl-2, alh-1, pes-9, hlh-1, pbs-4, ttc-36, hum-2, pqn-21, rbx-1, nbet-1,
nsun-1, eor-1, trap-3, nhr-177, nlt-1, copz-1, prpf-4, nhr-92, plk-1, ned-8, prp-19, mlt-3, nhr-119, rft-2, lsm-6, anmt-1, vwa-8, cap-2, ttr-36, lec-2, scyl-1, unc-11, agt-2, smr-1, eak-7,
gsr-1, mrpl-23, rgr-1, nhr-132, rps-11, rsp-6, eef-1B.2, erfa-3, pif-1, trm-1, mup-2, nhr-136, ttr-59, rpsa-1, calm-1, atgp-2, fib-1, dsh-1, asd-2, fem-3, sec-61.A, ceh-37, srpa-72, tofu-5, cdo-1,
rpl-30, dhs-1, elpc-2, npr-23, txdc-12.2, cccp-1, ints-6, calf-1, syf-1, cct-3, ttr-6, fkb-6, vars-1, cgh-1, mex-1, ekl-4, snx-1, baf-1, wrt-5, phf-10, cwc-15, psf-1, spdl-1, sam-4, nap-1,
apg-1, flap-1, tbc-11, drh-1, vps-52, dnc-3, edc-4, sid-5, catp-7, mrt-2, srz-42, clec-57, mrpl-17, set-16, ubq-2, gei-6, acl-2, fubl-3, gst-24, adm-2, meg-3, ard-1, tub-2, kin-1, mtch-1,
aldo-1, zmp-3, eif-3.I, ftt-2, nasp-1, vps-24, fbxc-33, fbxc-52, pab-2, dhs-27, maph-1.1, cup-15, rps-27A, rnp-2, unc-94, cas-1, hsp-1, arx-3, usp-5, dip-2, thoc-3, wrm-1, lig-4, cept-1, mekk-3,
mtcu-2, pah-1, tars-1, pdi-2, ham-3, adm-4, hda-11, gfi-2, col-71, snfc-5, str-60, rsr-2, mrpl-40, unc-76, cnx-1, orc-4, mrps-17, pqn-48, icln-1, clec-53, larp-5, set-26, abts-3, snpn-1, yars-2,
eif-2gamma, ppfr-4, pqn-41, gst-28, dxbp-1, sup-9, dyn-1, sdc-2, lbp-2, rps-6, gon-4, pqn-71, daf-19, vps-60, fbxa-10, him-4, bath-41, fbxa-13, ugt-12, syg-1, spe-48, sta-1, sms-2, mpst-7, egg-5,
wip-1, tgn-38, igdb-1, clh-5, serp-1.2, unc-61, nhr-56, mrps-21, mrpl-13, dnc-4, rde-12, pgp-6, hmg-1.1, rpt-2, bre-5, amx-1, xrep-4, rplp-0, msp-38, lpd-5, ifet-1, rcq-5, bli-6, far-6, hsp-6,
smu-1, arx-2, akt-2, arrd-18, cisd-3.1, aqp-11, mdt-8, nep-26, lpd-9, rps-3A, rpl-36, vps-33.2, mcm-6, fbxa-128, fip-1, snb-1, ifb-1, gbb-2, met-1, col-55, sacm-1L, apb-1, grsp-2, sax-2, comt-5,
imb-2, jtr-1, pyk-2, mrps-18B, stl-1, sec-61.G, cyb-1, ugt-34, mai-2, cap-1, ari-2, icp-1, rps-19, nhr-88, pde-6, srh-16, mes-4, prp-21, lig-1, acer-1, wapl-1, eif-1, nhr-184, mrpl-1, wago-4,
dhhc-4, rps-21, pms-2, tmed-3, ekl-1, rpap-2, ral-1, nhr-208, tyms-1, eif-2Bbeta, fbxa-37, his-4, dyf-2, tads-1, rbx-2, ubc-9, ints-11, pqn-70, tbc-1, lin-9, pabp-2, sqv-4, piki-1, rpl-5, str-176,
gmn-1, bra-2, mrpl-28, twf-2, rpn-9, sca-1, slrp-1, nhr-90, gld-2, kxd-1, hir-1, hut-1, clhm-1, sop-3, sel-12, cpz-2, mdf-2, gut-2, utx-1, tbck-1, set-3, rab-18, dars-1, egl-30, his-35,
rpb-5, rfp-1, cul-2, cyn-1, selt-1.1, ncbp-2, gcn-1, let-526, mtm-6, pole-1, did-2, fbp-1, dlat-1, cyp-29A4, sna-1, nhr-104, fbxa-222, dhs-13, rab-30, cox-14, sas-4, cct-8, hpo-12, sip-1, nhr-47,
rnh-1.0, smg-1, sec-5, mcm-4, lbp-9, cyc-2.1, pfd-3, cav-2, taf-11.1, ugt-2, air-1, ppfr-2, mrpl-16, tag-342, npp-19, mix-1, sgt-1, cpsf-1, rpl-41.2, pde-2, rpb-4, slc-30A9, mlcd-1, cogc-4, sars-1,
cdkr-3, skn-1, dnj-23, lin-17, dsh-2, tbcb-1, rps-4, cox-6C, mre-11, fcd-2, mrpl-20, mes-3, nyn-2, plpp-1.2, nstp-8, wve-1, chd-7, algn-14, snr-1, acs-2, cpg-9, aspm-1, grld-1, arx-7, nape-1,
sdz-1, nhr-168, kbp-3, drp-1, piga-1, uso-1, hlh-11, mml-1, hsp-16.1, ceh-100, gfm-1, spo-11, rps-26, snr-6, cpna-5, pole-4, gst-9, nhr-142, swd-2.2, fars-1, cct-4, evl-14, orc-1, ift-43, F45E12.5,
nhr-32, ribo-1, pat-4, sop-2, ubl-5, dhs-2, srpa-68, par-2, mel-46, cey-4, eaf-1, bca-2, ethe-1, ulp-2, tatn-1, hil-2, zfp-3, nhr-49, hcp-1, dph-2, eif-2Bepsilon, srh-17, mars-1, pbs-1, unc-98,
atg9, sftb-2, sma-10, psd-1, pqbp-1.1, scc-3, dcap-2, smc-6, zhit-3, cpz-1, sulp-7, shc-1, gpx-5, rpoa-1, nfi-1, tsfm-1, inx-13, dhs-12, lin-45, cebp-2, cisd-1, csq-1, rab-3, rpa-2, prcc-1,
imb-3, stn-1, gcl-1, dnj-1, nhl-2, ppm-2, phf-34, glit-1, gon-14, acl-12, best-14, rps-13, nas-31, eif-3.C, nstp-2, cuc-1, col-8, unc-53, phb-2, abhd-5.2, nars-1, cogc-8, sdhd-1, rmh-2, immp-1,
nhl-3, clp-4, dhs-23, trm-2A, par-3, hrpk-1, sqd-1, rpt-5, snf-6, tlp-1, pot-1, pkd-2, frpr-14, gna-1, otpl-2, cyn-3, usip-1, nep-25, tipn-1, acs-17, nhr-35, hrde-4, rrsr-1, wdr-46, dpyd-1,
teg-1, gst-27, trxr-1, hsp-60, mis-12, rbc-2, zig-12, bet-2, lron-8, nhr-190, hsp-110, srf-3, slc-25A21, atg-18, suf-1, gbas-1, prx-19, cox-6A, nhr-196, cacn-1, nhr-27, tln-1, cdf-1, rme-8, tfg-1,
lsm-1, fipp-1, ssl-1, lst-5, saps-1, rpl-7A, ilkp-1, cri-3, npp-16, mes-6, xbp-1, fipr-21, atf-6, sma-2, mtx-1, mfap-1, mrps-28, nhr-206, pas-7, ltah-1.1, rbm-3.2, dhs-25, ret-1, grsp-3, mans-3,
mce-1, pqn-59, maph-1.3, rsp-1, ech-2, oac-51, eri-5, idhg-1, eor-2, ceclc-1, csn-1, gpr-2, iars-1, vps-25, nhr-80, sys-1, lin-14, rpl-11.1, amx-3, spe-9, rps-3, cyp-34A8, fcho-1, dpy-10, rad-54.L,
akir-1, npp-2, pola-1, mpst-1, cyp-29A2, rgs-5, cdk-11.2, slc-30A5, fem-2, ntl-11, glb-29, sdc-1, ketn-1, ugt-64, syp-2, ptl-1, snpc-4, rpb-3, his-2, algn-5, dog-1, rae-1, sars-2, spk-1, cpf-1,
moag-4, npp-23, pyc-1, ztf-3, hgrs-1, tdp-1, vha-19, ent-6, slc-25A32, gas-1, fbxa-76, twk-43, cnc-3, gly-20, hrg-1, rbg-2, rec-1, gcc-1, hgap-2, noca-1, pqn-37, thoc-5, nath-10, cgt-3, zipt-7.2,
syd-2, nefr-1, txt-14, gyf-1, snr-2, clec-104, sup-46, skih-2, cyn-4, bcat-1, mog-4, phip-1, ttr-24, ddx-23, sdc-3, rpn-8, sec-16A.1, marb-1, taf-12, egl-45, scav-3, mmcm-1, arle-14, act-2, dao-5,
mrrf-1, riok-2, alh-5, xpo-3, lgc-11, copa-1, ints-5, cyl-1, fbxa-65, grd-3, pas-5, cbp-1, mrs-2, egl-4, algn-13, spat-3, pat-3, clik-1, fbxa-63, twk-10, ekl-6, mrpl-45, his-72, ppm-1.G, sec-16A.2,
eif-3.E, rom-2, arx-6, Y54G9A.7, jmjd-1.2, amph-1, fubl-1, disl-2, ubxn-2, osm-7, rde-4, eef-1A.1, slc-36.4, ocrl-1, vps-20, nola-3, ccnk-1, mdl-1, szy-20, simr-1, lst-2, nuo-2, gstk-2, emb-5, gst-7,
rsu-1, tut-2, lgc-52, smc-3, fmo-2, impt-1, ges-1, knl-3, zip-12, pqn-80, his-40, unc-40, pals-27, top-2, cup-16, perm-3, rpl-38, gfi-3, rad-54.L2, lmd-2, vps-35, ztf-7, bub-3, dnj-29, romo-1,
lin-39, pyr-1, sma-3, cdc-6, ubc-19, com-1, him-10, alx-1, mog-3, sly-1, srh-2, his-3, chil-13, gsa-1, hat-1, mig-15, spas-1, mps-1, rocf-1, swsn-4, cdk-5, jnk-1, vang-1, tag-30, fbxa-150,
gex-3, pinn-1, sel-2, mrpl-9, calu-2, orc-3, toe-1, tram-1, pat-10, tag-131, iscu-1, swp-1, hpo-35, rsl-24D1, twk-13, sgn-1, unc-59, stip-1, mrps-18C, grd-13, wdr-60, tag-72, angl-1, lin-13, pro-3,
mtss-1, erm-1, rsp-2, gpx-6, idhb-1, fubl-2, daf-16, mboa-3, otub-1, unc-33, fah-1, kgb-1, cnep-1, tpp-2, ints-2, nlp-24, dhp-2, ckb-4, aco-2, ttm-1, spcs-2, cee-1, col-167, snx-17, sdha-1,
ceh-2, memb-1, mup-4, tbx-2, rnf-121, rpl-28, snx-3, haf-3, hyl-2, popl-7, rpl-11.2, nhr-87, atp-3, nfyc-1, mak-2, bcl-7, cids-2, cmt-1, knl-1, ergi-3, npp-1, act-1, ddb-1, nhr-69, his-1,
cye-1, crn-1, hpo-18, sna-2, apm-1, hda-1, cyn-15, polh-1, acs-21, ada-2, misc-1, slc-25A37, exo-1, tin-13, fzo-1, rha-2, oga-1, acdh-9, zyg-11, rnh-2, hrpf-2, acs-12, cogc-2, chc-1, cct-6,
tbc-3, aqp-10, cpd-1, fkb-7, akap-17A, atf-7, ptp-3, tir-1, allo-1, sel-1, pbs-3, ubxn-1, vha-16, smgl-1, sep-1, rnr-1, lgc-25, unc-101, tag-266, dyf-3, bmy-1, vps-50, ugt-7, tag-335, col-117,
dhs-8, cept-2, rbbp-5, ost-1, gei-8, snr-7, supr-1, dohh-1, gcn-2, lev-9, fau-1, pqn-42, let-858, rps-15, pas-1, uri-1, zip-2, elt-3, mrps-6, rnf-1, mnk-1, pdhb-1, dlc-1, pry-1, zzz-1,
dscc-1, gst-5, dhs-11, dpy-22, ppm-1.H, lst-6, pfd-1, adpr-1, taf-10, peb-1, nsf-1, gly-9, col-147, try-5, vps-26, sph-1, hpr-17, ruvb-2, stdh-1, tim-1, epg-4, rab-7, mppb-1, sut-2, uba-2,
hpo-8, ncs-4, hmgs-1, ifg-1, lntl-1, vdac-1, arrd-4, arrd-19, ints-9, ubc-21, cnnm-2, let-2, unc-36, rab-5, abtm-1, spd-2, dhp-1, tcab-1, rad-51, vbh-1, eif-2Bdelta, phf-14, let-630, nfx-1, rpl-12,
set-21, pas-4, calu-1, psf-3, ima-2, gst-44, hxk-3, atg-16.1, madf-2, abhd-12, cyk-3, clec-115, cdc-14, knl-2, lin-40, rbd-1, lem-2, mxl-3, rig-6, ldp-1, sec-15, kars-1, vha-10, dcn-1, ucr-2.1,
rpl-23, gex-2, ets-6, ift-81, spn-4, hst-1, rack-1, sym-3, acs-4, glct-6, cup-14, col-94, arx-5, nhr-237, cyn-11, rrf-3, pptr-2, rpl-31, mtr-4, nhr-68, srh-269, rps-24, tag-281, aps-3, vha-12,
fln-2, lcmt-1, arp-11, rgs-6, rps-28, tufm-1, cdr-4, aps-1, ttr-47, aldo-2, best-1, cdk-1, nspc-17, rab-8, eif-3.D, vab-1, xnd-1, piit-1, lin-7, fipr-23, gmeb-1, npp-12, cpna-3, nas-29, aagr-3,
cyp-13A8, rop-1, nstp-6, acdh-11, bath-10, mut-15, trpp-10, rpl-10L, dhc-1, spd-1, hpr-9, snr-3, vps-37, ppgn-1, cyp-14A4, fbxa-141, rpl-29, mrps-31, capg-2, npp-25, crt-1, cpsf-4, pisy-1, set-2, isw-1,
tag-18, spe-46, gpdh-3, hmg-6, dad-1, mrps-16, mep-1, ife-2, rde-2, nduf-7, lsd-1, rpl-37A, lis-1, slc-46A, sru-26, pbrm-1, somi-1, hex-3, lect-2, aha-1, ins-14, coh-3, mboa-7, cogc-3, wdr-48,
ephx-1, mrpl-15, cdc-42, dnj-22, immt-1, pak-2, nra-3, lim-8, gad-1, enol-1, ints-1, atfs-1, smg-2, unc-112, let-504, wts-1, cest-16, sfxn-5, klp-15, sptl-3, nhr-133, fntb-1, ran-4, smc-4, pkc-3,
gcy-33, nmt-1, mec-6, mcp-1, nlp-28, sams-3, cal-4, suco-1, ldh-1, ttr-25, ubc-12, cnb-1, rpb-7, mrpl-44, vglu-2, exoc-7, dao-4, fbxc-23, sel-10, dhs-9, cfim-1, srh-99, pcrg-1, cka-2, nas-10,
grk-2, ceh-83, smc-5, rpl-17, cyp-33C2, tomm-70, fbxb-58, abhd-3.2, htz-1, taf-7.2, cab-1, ccg-1, col-10, klp-19, iffb-1, lrk-1, xdh-1, cyp-33C9, nipi-3, nucb-1, znf-207, ify-1, aakg-4, hda-6, dcap-1,
toca-1, nipa-1, mafr-1, mca-2, clip-1, spat-2, lea-1, tsp-8, cyn-12, sdhb-1, mask-1, lin-46, zig-7, lin-36, ctsa-1.1, eea-1, pfn-2, eat-16, sws-1, nhr-258, unc-43, tag-65, mei-1, kbp-1, rpl-15,
inx-12, acs-16, fbxa-77, sur-2, ceh-92, rde-10, mrck-1, exos-4.1, rpl-10a, hmp-1, mrps-25, dhs-28, srv-4, zip-4, lec-4, nuaf-1, rbg-1, nurf-1, flcn-1, eif-2Bgamma, pdxk-1, mog-5, mmab-1, pdp-1, xpa-1,
zyg-8, pges-2, unc-32, cutl-23, mua-6, bath-25, nhr-228, cct-5, snai-1, hsp-3, bud-31, dpy-23, srd-35, rbm-7, fld-1, rfc-4, frg-1, fbxb-85, trpp-6, ave-1, ran-3, acl-3, dbt-1, itsn-1, ubxn-3,
arid-1, aka-1, hil-1, pab-1, air-2, sir-2.2, ska-3, CNT, rps-15A, zipt-11, kbp-4, blos-8, rps-20, cec-10, unc-1, eif-3.B, hyls-1, moe-3, rps-23, haf-6, cct-1, mig-18, npp-13, swsn-1, glrx-10,
cyp-25A3, hil-7, vps-32.1, usp-48, unc-26, uev-1, cdt-1, eef-1B.1, sec-31, zipt-9, mbk-1, ceh-20, srd-4, hcp-4, jmjd-4, nra-2, tig-2, unc-70, emc-6, adr-1, metl-17, anc-1, try-3, sqv-6, nex-1,
vha-13, nhr-238, eftu-2, rpt-1, rps-7, Y74C10AM.1, mig-5, sup-35, nfya-1, git-1, trpp-9, lid-1, vps-39, lron-10, SRP54, clc-2, alh-9, sym-4, nsun-5, acy-3, riok-1, ndc-80, tlf-1, unc-85, Y73E7A.6,
elo-1, gtf-2H3, mlc-5, cyp-33C5, ssup-72, vps-36, maea-1, rsp-8, brd-1, cox-5A, cku-80, ragc-1, rol-3, dur-1, maco-1, cyn-5, hrpf-1, hars-1, taf-4, dpy-20, cox-5B, cyp-33E1, rtfo-1, vps-15, dlat-2,
dnj-14, npp-8, ima-1, gld-3, fbxc-36, exc-1, mdt-26, set-17, tag-280, pig-1, ire-1, madf-9, duo-3, vhp-1, mig-38, mans-4, num-1, nhr-13, shn-1, anmt-2, ubc-18, syx-5, tap-1, rom-4, mdt-6,
pgph-3, tbc-18, slc-28.2, ttn-1, catp-1, pcp-5, mct-4, rbm-39, fbxa-11, tos-1, tyr-3, cup-2, san-1, rab-11.1, exos-9, coq-3, ugt-9, wdr-5.1, efr-3, cope-1, sdz-35, mccc-1, icd-2, unc-95, ile-2,
pqn-51, praf-3, gtsf-1, daf-3, lbp-4, rbr-2, nlp-31, mrpl-12, erd-2.2, smo-1, unc-42, denn-4, suds-3, col-39, elpc-4, rpl-18A, oatr-1, fbxa-90, pop-1, cal-5, lido-13, cec-3, mag-1, aagr-2, mlk-1,
pch-2, klf-3, tofu-1, ndx-6, chup-1, dhhc-1, nhr-213, alfa-1, rpl-7, unc-50, ska-1, nrde-3, mrps-10, lep-2, tag-325, usp-3, kel-1, daf-18, madf-10, dcs-1, usp-33, spt-5, mat-1, sas-5, nhr-202,
mut-16, gck-1, gsp-2, ccdc-47, nuo-6, srlf-36, haf-7, wee-1.3, mpc-1, twk-21, tin-9.1, syp-4, rbg-3, rict-1, che-10, attf-2, serp-1.1, exoc-8, rig-1, tctn-1, rpn-2, pan-1, exos-3, ccm-3, tag-322,
gen-1, unc-60, aakg-5, lam-1, cebp-1, sir-2.1, smp-1, clsp-1, nprt-1, prx-6, ztf-13, ttll-5, mec-12, npp-6, rib-2, ikb-1, ubr-4, rga-8, pcca-1, rme-4, cra-1, asg-2, puf-9, ttr-15, rps-9,
gei-14, ears-2, zoo-1, nhr-180, ppm-1.A, pmk-2, cpsf-2, pcaf-1, mrpl-35, ssb-1, nep-1, frm-10, ctg-1, lpd-2, lir-3, spds-1, aars-2, cel-1, ggtb-1, alh-10, ints-4, myrf-2, atg-2, him-17, alh-8,
kvs-3, smp-2, atp-4, hst-2, krr-1, hcf-1, lem-3, rpl-3, myrf-1, ife-4, vps-51, col-157, idhg-2, zyg-1, tftc-1, ran-5, act-3, sas-6, sucl-2, mrpl-49, ttc-37, eef-2, rps-14, nhr-34, manf-1,
fbxa-152, rab-39, pelo-1, fkb-5, lgg-2, ugt-11, set-4, arv-1, rbm-28, txdc-9, taap-1, bath-42, coa-3, reps-1, mrpl-36, let-391, nhr-65, tac-1, rde-8, nac-3, kin-14, puf-12, tbc-14, rpi-2, pash-1,
metl-2, rgs-1, csb-1, rbmx-2, pqn-62, nhr-178, fncm-1, ari-1.4, gras-1, rpt-4, otub-2, cpt-2, btf-1, nhr-57, ddx-17, mrpl-47, klp-7, ppk-3, chin-1, rplp-2.2, pfs-2, ztf-8, rpt-6, osgl-1, par-5,
ptr-6, nhr-207, nol-6, nifk-1, let-92, mrps-9, lsy-2, rde-3, rom-5, let-721, twk-8, rps-10, apa-2, sec-3, irld-6, ptps-1, npp-18, cdgs-1, txbp-3, alg-1, pnn-1, snt-4, nhr-28, unc-23, aip-1,
vab-10, crn-7, prdx-2, dnj-19, nhr-66, dli-1, ctf-4, nst-1, tsp-21, mig-17, pdl-1, nhr-97, rab-1, symk-1, pas-3, ucr-2.2, sqrd-1, gly-12, rpa-1, nhx-3, swsn-6, prp-31, erh-1, hpo-40, dvc-1,
fbxb-88, gst-12, npp-9, ksr-2, mff-2, lin-38, kel-3, ubc-25, pes-5, emb-27, dpm-3, nol-58, acdh-13, tiar-1, pat-6, aipl-1, rbf-1, gcy-36, maa-1, lec-5, rpl-18, sbt-1, enu-3.1, dnc-2, fem-1,
affl-2, srz-97, ubr-5, idh-2, agef-1, xpb-1, vha-8, mib-1, col-63, atp-5, cpg-3, sek-3, ess-2, copg-1, nrd-1, enpl-1, ogt-1, rps-2, ruvb-1, gpc-2, rad-50, tdo-2, nhr-3, col-185, atp-2,
gly-13, exc-5, rod-1, iff-2, nhr-25, gly-7, cnp-3, gpb-2, irx-1, ugt-20, ahsa-1, ipla-2, kin-10, test-1, chaf-1, aex-5, mcm-7, lin-5, ints-8, rpb-11, fbxa-190, bcc-1, fahd-1, cup-5, srv-7,
unc-14, mut-7, swt-3, cit-1.1, rpl-4, bath-36, ucr-1, unc-108, rpy-1, teg-4, gst-33, cic-1, atat-2, eif-2beta, ttr-23, skpt-1, tomm-40, ung-1, ash-2, nos-3, sqt-3, tps-1, lex-1, nmat-2, rpn-5,
rfl-1, pqn-39, snx-13, acp-7, rad-8, zhit-1, efl-1, gpd-2, kup-1, epn-1, wdr-23, dpff-1, dagl-2, tba-4, erp-44.1, dsl-7, dld-1, pfd-5, sco-1, lin-15B, pdi-3, eif-3.G, atn-1, hip-1, pps-1,
fce-2, sti-1, sqv-8, gln-1, ttr-16, ric-19, aly-3, mel-26, crh-1, rpc-1, cdc-37, icd-1, tag-96, mpz-5, dis-3, czw-1, epg-8, sds-22, sql-1, tag-77, pgp-8, maph-9, stc-1, lpd-7, best-23,
fbxc-54, ugtp-1, bath-39, nac-1, tmed-1, kin-20, aco-1, clec-126, snf-12, snu-23, cec-5, mtm-5, dnj-28, unc-15, atp-1, trap-1, mif-1, csc-1, eas-1, txdc-12.1, yap-1, mif-3, chk-1, lin-59, pde-4,
ttr-18, sfxn-1.2, mrpl-55, tmbi-4, adh-1, pdhk-2, urm-1, tra-4, nstp-10, bicd-1, nra-4, rpn-13, pro-1, ech-5, hpo-9, daf-22, aak-2, bmk-1, paf-2, hsr-9, rnp-6, ltd-1, rps-27, crh-2, figl-1,
npp-14, flp-23, cct-7, aps-2, let-711, col-145, pghm-1, ile-1, ncs-5, drap-1, cul-4, tent-5, nasp-2, pph-4.2, ubc-15, pdzd-8, pph-4.1, algn-10, sqv-3, wdr-20, wdr-5.3, ncap-1, col-103, inf-1, acs-19,
rpn-11, glo-4, atg-3, sup-36, mog-1, ehbp-1, sftb-1, ikke-1, tbcd-1, tom-1, rpl-24, nhr-122, ubc-22, gst-43, usp-46, C51G7.5, ubql-1, pcm-1, sec-22, tomm-20, rpb-6, hint-3, srh-76, orc-5, mbtr-1,
hmg-20, mys-1, natb-1, vha-4, rpoa-12, marc-6, mom-1, sor-3, C51G7.1, hcp-3, atf-4, cox-7C, tre-4, mrps-24, mob-2, ampd-1, gtbp-1, lact-9, unc-119, txt-13, daf-10, mes-2, nxf-1, unc-69, cyn-8,
epg-7, srd-44, mau-2, rgef-1, pifk-1B, spd-5, mlc-1, lsy-12, lpd-3, exos-7, cdk-2, bra-1, mrpl-37, clp-2, dnc-1, sin-3, ivns-1, cox-10, uggt-2, sucl-1, nhr-255, rnp-5, lec-12, srh-170, cyk-4,
nhr-50, paqr-2, spat-1, cdk-12, vha-17, npp-21, abcf-2, ins-39, rpl-35, trr-1, unc-89, aman-2, ugt-58, lmp-2, his-41, ant-1.1, ttr-17, ndk-1, plp-2, cdc-73, pmt-1, oac-7, mob-3, sem-5, pgam-5,
strm-1, phf-31, znf-598, gei-4, aly-2, hgo-1, pph-5, acox-3, stau-1, cdk-8, brc-1, gob-1, ntl-2.1, mrpl-34, nspe-5, mrps-15, gst-42, pfd-6, ugt-61, sox-2, hmg-1.2, nhr-15, dhod-1, ima-3, gst-19,
pcmd-1, kcc-2, vpr-1, abi-1, din-1, rga-2, scc-1, gbh-2, malt-1, rme-6, snrp-40.1, lsm-7, lin-2, tax-6, emr-1, glr-6, bath-38, ttr-41, fbxa-153, alg-5, dhhc-14, pde-12, rsa-1, eel-1, erfa-1,
ufbp-1, usp-39, wah-1, pri-1, gst-32, col-98, cct-2, nduf-6, atx-2, abhd-3.1, pbs-7, spl-2, elpc-1, efhd-1, taf-11.3, ddp-1, jmjc-1, pen-2, ceh-88, natc-1, sel-5, dlc-3, clu-1, him-19, pnp-1,
lnp-1, dhhc-7, acl-6, lido-7, dpy-26, unc-16, pho-11, ghi-1, plrg-1, nhr-131, col-72, lin-54, ufc-1, zfp-2, lim-9, smgl-2, lmtr-3, unc-51, grk-1, fbxa-64, srh-89, tag-123, kin-3, madf-8, vps-4,
swsn-9, unc-73, rpb-8, tank-1, pid-3, eif-6, txt-5, panl-3, nhr-95, arf-6, hgap-1, slc-36.5, emb-4, lmd-3, sod-4, clpp-1, rbm-5, nkb-1, ech-4, ras-2, nhr-48, capg-1, rpb-10, unc-130, ooc-3,
ugt-26, lgg-3, kin-29, xol-1, clec-149, xpf-1, suox-1, dpy-27, cisd-3.2, bpnt-1, prmt-1, ehs-1, cyld-1, nhr-78, his-48, drr-2, rps-17, acox-1.1, acin-1, aakg-2, pcbd-1, ahcy-1, glb-1, fbxa-24, hst-6,
hrpa-1, smg-5, tag-51, duxl-1, rbm-25, zipt-1, nrde-2, mbf-1, cdr-6, ufd-3, algn-6, dnj-13, fbxa-3, igdb-2, klp-18, ubh-4, utp-20, ags-3, nkb-3, polq-1, jhdm-1, eef-1G, emb-1, exos-2, ric-7,
soc-2, lin-23, ero-1, cnk-1, ostf-4, wrb-1, seip-1, cash-1, fat-3, rpl-22, ect-2, hel-1, hxk-2, rpl-35A, tasp-1, hsp-90, ego-2, rps-8, chil-24, cal-1, ugt-66, cyp-33C7, mek-5, ctl-3, rpl-6,
epg-6, abhd-5.1, pus-1, vps-45, chmp-7, cyp-33C8, mcm-10, rpl-23A.2, cdd-1, tsn-1, rpn-12, fbxa-4, cls-2, swsn-2.2, cmk-1, dnj-11, lsl-1, scav-2, pvf-1, obr-4, rde-1, epi-1, isy-1, lin-66, tmed-12,
tsp-19, mpz-3, asic-2, pix-1, str-12, tag-340, atg-16.2, cyp-33C6, rpn-7, rbc-1, gpr-1, uggt-1, pars-2, tnt-2, rpt-3, mrg-1, mdt-22, rab-14, mrps-34, gpa-7, cyn-7, mrpl-19, mgat2, hsp-16.41, shk-1,
nol-10, ari-1.1, rps-18, rbm-3.1, umps-1, mdf-1, gcna-1, ain-1, nhr-221, mab-20, dcp-66, prk-1, sao-1, ints-3, myo-6, egl-44, cchl-1, lin-18, npp-5, unc-115, ubc-7, fkh-7, sec-61.B, rpl-21, set-6,
hmg-4, unc-80, ttr-45, kle-2, daf-31, rpl-26, kbp-5, rpl-34, ekl-5, spr-2, tmed-10, pafo-1, cit-1.2, cyp-33C4, let-268, cdk-11.1, agl-1, apm-3, cyn-10, pcf-11, hphd-1, sftd-3, col-2, nlp-4, pign-1,
btbd-10, mesp-1, nol-56, cdt-2, tag-353, col-144, yif-1, uba-5, clh-1, W01C8.5, snr-4, cyp-33A1, apr-1, nmtn-1, spc-1, aakb-2, taf-6.2, swsn-3, pmt-2, zwl-1, tofu-6, nhr-156, mom-4, slt-1, hmgr-1,
mrps-35, abce-1, smu-2, vps-33.1, pqn-87, gpap-1, attf-3, msra-1, dcaf-1, let-716, ugt-49, cox-16, fbxb-72, hira-1, zip-1, ubc-6, slc-25A42, csn-5, ztf-17, math-33, rsp-5, ubc-3, dpy-30, gln-3, ipgm-1,
rsd-3, ttc-7, smk-1, row-1, sod-2, dhhc-10, npp-3, tns-1, hasp-1, pals-22, zen-4, dnsn-1, sld-2, mrps-7, sym-1, hecd-1, cest-34, rskd-1, smcl-1, nduf-2.2, tmem-107, cdk-9, ppfr-1, cfap-36, spe-6,
alh-6, ncs-3, fipr-17, pgp-12, rpl-13, hinf-1, mrpl-39
